Organism: Homo sapiens
Source: ChEA3 tissue library, all tissues
Content: genes co-expressed with the factor in samples of this tissue

Co-expressed genes (300):
TMPOP1, DUSP5P1, CLDN22, HARBI1, AC003005.4, GAGE10, CXCL1, RP11-134E15.1, RP11-708L7.9, FAM110C, RP11-583F2.6, URGCP-MRPS24, TERB1, HNF4G, RP5-961K14.1, BMS1P13, TMEM128, NSG1, ZBTB41, ATP5MC2P3, PIP4P2, MORF4L2, AMN1, AC023908.1, LYG1,
RP11-757H14.2, RP11-429P3.2, SOX11, TMEM35A, AC010547.9, WASHC2FP, POLR2M, NUDT11, TDRKH, CEP15, AC098831.4, HCFC2, BMS1P10, ATAT1, ZNF557, ZNF548, SEPTIN14P19, CCDC127, RP11-455G16.1, SLC25A53, PSMD10, IDI1, CCDC112, RASA4DP, RANBP17,
C10orf88, TMPRSS11BNL, RNFT2, SNX19P2, TGFBR3L, DNAJC24, ZNF343, ZFP64, RBM48, COPS8, AK3P5, COX6CP16, ETFBKMT, SLITRK1, AC005752.10, CD200R1, TUBB4AP1, CRYBB2, GET1, PSPHP1, ARL2BP, ERVK3-1, ZNF644, FN3K, CALM2,
ELMO1, RP11-30L15.4, ENPP7P1, CLCC1, SLC4A1AP, SNAPC3, SRP9, CD69, RLIG1, CDH8, ASTE1, OR13I1P, RP11-208G20.2, SEC22B, RFLNA, RP4-570O12.2, ZNF157, CNOT4, FXYD7, RPSAP40, TPTE2, RP11-217O12.1, EIF1, GPS2P1, SDR42E2,
RP11-146B14.1, RP11-1016B18.1, RAD54L2, ANKS3, PNLIPP1, GORAB, EIF1B, SUPT16HP1, RP11-4K3__A.3, HRH4, SLC19A4P, MAP1LC3B2, FAM197Y3, CYP3A43, RAD52, IGFL4, ZNF713, RPL23AP4, GAN, NPRL2, DET1, SPAG16, CCDC81, TGM5, TULP4,
NUDT7, CH17-13I23.3, RP11-271K11.5, PDE6A, CTC-287O8.1, SCAI, TMPRSS12, SULT1C5P, ARHGAP42P4, GNG2, RP11-599B13.6, CD200, RP5-1132H15.3, PPP5D1P, DUSP18, LAX1, TAB2, RNF14, CTD-2620I22.2, NXPH1, GAS2, YIPF1, LRRC37A14P, FAM197Y7, DLAT,
RP4-814D15.2, CTAGE4, AC005255.3, RNF2, TKTL2, AUH, COX6CP10, ACTP1, ZNF570, RP11-44D5.1, CRPPA, RP5-1063M23.3, TEKT4P2, AIRIM, RP11-345J13.1, RO60, KIAA2012, PRKN, ENPP7P6, BRINP2, HSP90AA5P, CEP170P1, BET1, RP11-176H8.1, ZNF774,
DDHD2, ZNF701, GSTA4, ZNF671, NCMAP, CINP, C2orf92, CHMP1B2P, NBPF11, RPS2P6, ZNF80, STEEP1, IFT74, CXADR, LRRC36, ZBED8L, LCORL, RAB18, GOLGA7B, RTN3, PEX13, MORF4L1, ZNF626, MED6, PCGF6,
WSB1, FAM76A, TMC3, CTDSPL2, RNASEL, MARK2P9, FBXO43, TM2D3, CFAP206, CH507-42P11.2, ZNF260, PAK3, BMS1P11, MACIR, STRN3, ACTG1P11, ACTG1P2, NUPR2, PDS5B, RP11-606M12.1, ATP6V1G1, TRAPPC13, C1orf56, RPS6P20, NAT16,
TCF23, ICA1L, IFT27, ACTL6B, CRACD, RPL21P135, RP11-274J2.1, SAR1A, MTND5P26, GABARAPL2, LPAL2, YWHAQP5, RP11-371E8.4, MLLT11, CABP4, FBXO42, GCSAM, KLHL28, ZFP82, TXNL4B, AASDHPPT, MUTYH, YWHAEP5, KIAA0586, ZNF77,
PHAF1, PTS, RPS26P52, KCNS3, SUGT1, LRP12, FEZ1, SRPK2, MORN3, ADCYAP1, CTD-2006C1.13, AP4S1, PLEKHD1, MAGEB10, EIF4EP2, PAQR7, FBXL2, TMEM80, AC004381.8, RP11-1415C14.3, WDR17, ACMSD, PDZK1P1, LIN7C, DZANK1,
PPP1CB, NUDT15, ZNF169, RP11-476B13.2, AL022067.1, WNK3, RSPH10B, CENPBD1P, UBQLN2, C19orf18, RIN2, LHX6, PDXDC2P, AC067945.3, PRKRA, RP11-216N14.7, ADAM1B, SEC14L6, DHFR2, ATF7IP, TMEM150A, FNBP1L, PPM1K, CRBN, XX-CR54.1

Transcription factor: ZNF23 (zinc finger protein 23)
